Levomethadyl Acetate Metabolism Pathway
Homo sapiens, PathWhiz, Enrichment Map gene sets

Identifier: PW000614

Genes (1):
CYP3A7
